tetrapyrrole binding (GO:0046906)
Rattus norvegicus, miEAA, GO Annotations indirect mature

microRNAs (1):
rno-miR-210-3p
